Organism: Mus musculus
Source: miEAA, miRPathDB GO Biological process mature

microRNAs (19):
mmu-miR-486a-5p, mmu-miR-486b-5p, mmu-miR-493-3p, mmu-miR-3475-3p, mmu-miR-291a-5p, mmu-miR-331-3p, mmu-miR-1224-5p, mmu-miR-1960, mmu-miR-3077-3p, mmu-miR-673-3p, mmu-miR-409-3p, mmu-miR-291b-5p, mmu-miR-335-5p, mmu-miR-328-3p, mmu-miR-3074-1-3p, mmu-miR-3058-5p, mmu-miR-5133, mmu-miR-378a-3p, mmu-miR-1968-5p

microRNA set: positive regulation of T cell mediated cytotoxicity
